lactate biosynthetic process
Homo sapiens, Gene Ontology annotations

The chemical reactions and pathways resulting in the formation of lactate, the anion of lactic acid.

Identifier: GO:0019249
Synonyms: lactate anabolism; lactate biosynthesis; lactate formation; lactate synthesis
Parent terms: is a lactate metabolic process; is a monocarboxylic acid biosynthetic process
Aspect: biological process
Evidence codes: IDA direct assay; ISS sequence or structural similarity

Genes annotated directly (2):
- PARK7 (Parkinsonism associated deglycase): involved in, IDA PMID:22523093
- PER2 (period circadian regulator 2): involved in, ISS
